flh-2 (FLYWCH transcription factor 2)
Caenorhabditis elegans, TransmiR v3, literature

Repressed microRNAs (3):
- cel-lin-4: PMID 18794349
- cel-mir-241: PMID 18794349
- cel-mir-48: PMID 18794349
